# MAP2K7 (mitogen-activated protein kinase kinase 7)

Organism: Homo sapiens
Source: PTMsigDB
Category: kinase substrate sites from in vitro kinase-to-phosphosite screens

Substrates and sites (26):
- CAST (calpastatin): S380
- CCDC86 (coiled-coil domain containing 86): S91
- CHERP (calcium homeostasis endoplasmic reticulum protein): S815
- DCP1A (decapping mRNA 1A): S487
- ENO1 (enolase 1): S310
- EPRS1 (glutamyl-prolyl-tRNA synthetase 1): S886
- FIP1L1 (factor interacting with PAPOLA and CPSF1): T420
- G3BP1 (G3BP stress granule assembly factor 1): S231
- GFPT1 (glutamine--fructose-6-phosphate transaminase 1): S243
- GTF2F1 (general transcription factor IIF subunit 1): T389
- HNRNPM (heterogeneous nuclear ribonucleoprotein M): S594; S598
- LSR (lipolysis stimulated lipoprotein receptor): S337
- MAP2K7 (mitogen-activated protein kinase kinase 7): S61
- MAP3K3 (mitogen-activated protein kinase kinase kinase 3): S337; S340
- MEPCE (methylphosphate capping enzyme): S69
- PRP4K (pre-mRNA processing factor kinase PRP4K): S580
- RALGAPA1 (Ral GTPase activating protein catalytic subunit alpha 1): T1049
- SETD1A (SET domain containing 1A, histone lysine methyltransferase): S470
- STRIP1 (striatin interacting protein 1): S339
- TMPO (thymopoietin): T164
- TOMM70 (translocase of outer mitochondrial membrane 70): S91
- TRIM28 (tripartite motif containing 28): S26
- WAC (WW domain containing adaptor with coiled-coil): S422
- WDR44 (WD repeat domain 44): S561
- ZC3H15 (zinc finger CCCH-type containing 15): T345
- ZRANB2 (zinc finger RANBP2-type containing 2): S307
